# nicotinic acid receptor activity

Organism: Bos taurus
Source: Gene Ontology annotations
Aspect: molecular function
Evidence codes: IBA biological aspect of ancestor

Combining with nicotinic acid to initiate a change in cell activity.

Genes annotated directly (1):
- G3N168: enables, IBA

Identifier: GO:0070553
Synonyms: niacin receptor activity
Parent terms: is a G protein-coupled receptor activity
